Organism: Drosophila melanogaster
Source: Alliance of Genome Resources disease annotations
Evidence codes: IEA electronic annotation

Associated genes (1):
- dco (discs overgrown): implicated via orthology, IEA based on CSNK1D (Hsa)

Disease: advanced sleep phase syndrome 2
An advanced sleep phase syndrome that has material basis in heterozygous mutation in the CSNK1D gene on chromosome 17q25.
Identifier: DOID:0110012
Synonyms: familial advanced sleep phase syndrome 2; FASPS2
Parent terms: is a advanced sleep phase syndrome
